microRNA set: MPTP Poisoning
Species: Mus musculus
Database: miEAA, MNDR mature

microRNAs (3):
mmu-miR-494-3p, mmu-miR-7a-5p, mmu-miR-124-3p
